Disease: ring dermoid of cornea
Species: Caenorhabditis elegans
Database: Alliance of Genome Resources disease annotations
Description: A corneal disease characterized by annular limbal dermoids with corneal and conjunctival extension that has material basis in heterozygous mutation in the PITX2 gene on chromosome 4q25.
Identifier: DOID:0111548
Synonyms: bilateral, annular limbal dermoids with corneal and conjunctival extension; RDC; ring dermoid syndrome
Parent terms: is a autosomal dominant disease; is a corneal disease; is a dermoid cyst; is a conjunctival disease
Evidence codes: IEA electronic annotation

Associated genes (1):
- unc-30 (Homeobox domain-containing protein;Homeobox protein unc-30): implicated via orthology, IEA based on PITX2 (Hsa)
